GO term: anastral spindle assembly
Species: Rattus norvegicus
Database: Gene Ontology annotations
Description: The aggregation, arrangement and bonding together of a set of components to form the spindle, the array of microtubules and associated molecules that serves to move duplicated chromosomes apart, in the absence of centrosomes. Formation is initiated by the nucleation of microtubules (MTs) in the vicinity of condensed chromatin. MTs then attach to and congress around the chromatin due to activity of microtubule motors. A bipolar spindle is formed by focusing of the terminal ends of the MT array into spindle poles by molecular motors and cross-linking proteins.
Identifier: GO:0055048
Parent terms: is a spindle assembly
Aspect: biological process
Evidence codes: IEA electronic annotation; ISO sequence orthology

Genes annotated directly (1):
- Numa1 (nuclear mitotic apparatus protein 1): involved in, IEA; ISO
